Gene list: mechanosensory
Species: Homo sapiens
Database: Harmonizome dataset GeneRIF Biological Term Annotations
Set type: biological term
Association: gene-biological term associations from literature-supported statements describing functions of genes
Measurement: association by literature curation

Genes (15):
CDH23, CIB2, CSRP3, FYN, MAF, MYO7A, PECAM1, SCNN1A, SCNN1B, SCNN1G, SPTB, SRC, TRPM7, UTRN, WHRN
